# germ cell cancer

Organism: Saccharomyces cerevisiae S288C
Source: Alliance of Genome Resources disease annotations
Evidence codes: IEA electronic annotation; ISS sequence or structural similarity

A cell type cancer that has material basis in abnormally proliferating cells derives from germ cells.

Associated genes (2):
- MSL1 (U2 snRNP complex subunit MSL1): implicated via orthology, IEA based on snf (Dme)
- PHO8 (alkaline phosphatase PHO8): implicated, ISS based on ALPG (Hsa) PMID:25860149

Further genes annotated to more specific terms (16):
- DUN1 (serine/threonine protein kinase DUN1)
- EST2 (telomerase reverse transcriptase)
- HEM3 (hydroxymethylbilane synthase)
- HNT2 (bis(5'-adenosyl)-triphosphatase)
- HSL7 (protein arginine N-methyltransferase)
- MLH1 (mismatch repair ATPase MLH1)
- MSH2 (mismatch repair ATPase MSH2)
- PCM1 (phosphoacetylglucosamine mutase PCM1)
- PGM1 (phosphoglucomutase PGM1)
- PGM2 (phosphoglucomutase PGM2)
- POL30 (proliferating cell nuclear antigen)
- SFH1 (Sfh1p)
- SNF5 (Snf5p)
- SNU114 (U5 snRNP GTPase SNU114)
- VPS75 (Vps75p)
- YNK1 (nucleoside diphosphate kinase)

Identifier: DOID:2994
Synonyms: germ cell cancers; malignant tumor of the germ cell
Parent terms: is a cell type cancer; is a Gonadal Tissue Neoplasms
Child terms with annotated genes: germ cell and embryonal cancer (11); germinoma (7); seminoma (7); embryonal cancer (2)
